plasma membrane part
Homo sapiens, Harmonizome dataset COMPARTMENTS Curated Protein Localization Evidence Scores

Any constituent part of the plasma membrane, the membrane surrounding a cell that separates the cell from its external environment. It consists of a phospholipid bilayer and associated proteins. (Gene Ontology, GO_0044459)

Set type: cellular component
Association: protein-cellular component associations by integrating evidence from manual literature curation
Measurement: association by literature curation

Genes (1630):
ITGA8 ITGA1 ITGA2 ITGA3 ITGA4 ITGAV ITGAL ITGAD MAGT1 HLA-DQB2 LRRC26 NPC1 DAG1 CRIPTO SLC17A3 ATP7A ATP7B GABBR1 ARHGAP44 SPATA13 GPR143 HLA-B NOTCH4 NOTCH2 RAPGEF2
MARK2 AIF1 STOM GPC4 CALY GCGR CYTH3 FLRT1 FLRT3 FLRT2 CD247 CD28 CD27 NLGN4X NCR1 TRABD2A NRCAM FERMT2 SI SLC23A2 FCRL6 HTR1D SCNN1B SCNN1A SCUBE1
GLRB EPHA5 EPHA3 EPHA2 EPHA1 ARL6 TF SLC4A4 SLC4A1 ITGB1 ITGB3 ITGB2 ITGB5 ITGB7 ITGB8 TAAR5 ABCB5 ITGA10 ITGA11 CD58 STIM1 ANTXR1 C8A MAP7 PTPN22
HLA-DQA1 HLA-DQA2 CHRNA4 CHRNA7 CHRNA2 CHRNA3 MDGA1 CXADR EPCAM PCM1 P2RX2 DST GRIN3A FADD MS4A2 MAPK3 MAPK1 SERPINA5 MUC17 MUC12 RASGRP3 HCK XG CRHR1 MIEN1
DRD5 DIAPH1 PARD3 TNFRSF21 SLC29A2 SLC29A1 CD244 PFKM HTR1A TREH NPHS2 CD53 CD59 SLC11A1 TCIRG1 EEA1 TRADD SLC52A1 SLC52A3 SLC52A2 CALHM1 HPN ACVR1 TBC1D10C ENOX2
TMEM67 SLC7A9 MCAM DUOX1 NOX1 PTGIS ESYT2 ESYT3 CXCR2 PALM DLL1 NAALADL1 AQP4 AQP5 AQP2 AQP3 RACK1 KCNS1 CACNA2D1 SYNE1 SYNE2 KCNMA1 ZNRF3 PLA2R1 GP6
LCT SLC14A2 SLC14A1 GRIN1 APC AP2A1 CSF2RB DMD EREG PLSCR1 GNA15 CAVIN3 HVCN1 ATP6V0A4 CAVIN2 BMX CCDC6 STAB1 STAB2 CAV2 CAV3 CAV1 KIR3DL1 MET CHRFAM7A
GNG5 CYBB FRS2 B4GALT1 FCN1 PTPN3 AJAP1 CBLIF PDGFRB PDGFRA KANK1 TYRO3 MME C5AR2 C5AR1 ARHGEF2 RHBG MAEA SLC7A8 SLC7A5 SLITRK6 DCSTAMP CHRM3 CHRM2 KCNJ16
MLC1 CDC42SE2 CLCA2 AQP1 NHS NOS3 CD81 CD8A CD8B RTN4RL1 RTN4RL2 NCAM1 FER FES DLG1 BIN2 IL10RB CIB1 CELSR1 ATP6V0D2 PTPN7 PTPN4 SLC34A1 SLC34A2 FRMPD2
KIF18A TGM3 GRIK3 GLRA1 INPP5K TRGC2 FAF1 PGM5 BCAP31 RIGI GNB1 CLN3 SH3YL1 PGAP6 SGMS2 JAM2 PSEN1 CACNG8 CACNG3 CACNG6 CACNG7 SNX18 NRG3 CORIN CLASP2
AXIN1 CD33 CD34 CD37 APCDD1 CD3D CD3E CD3G FCGR3A GRM4 GRM6 GRM7 FLT1 COL25A1 TMED10 LCK SDC4 SGCE SGCD SGCB FLOT1 FLOT2 ANK1 ANK2 ANK3
EPHB3 EPHB1 EPHB4 SLC22A6 SLC22A9 SNTG1 CHRNB1 CHRNB2 CHRNB4 HBEGF MAP2K2 GAP43 ATP1A4 ATP1A3 CFLAR HLA-DPA1 ZAP70 RAC1 MYO1C MYO1A TTC8 GRIN2B GRIN2A ZFYVE27 CDK16
HLA-DRB3 IL6R STOML2 GNAS SLC43A1 MUC20 WWC1 GNRHR LGR5 LGR4 TMEM123 S100A6 TUSC3 TFR2 ATP8B1 MCOLN1 ACVRL1 PLP1 FERMT1 CR1 CD63 CUBN KCNIP2 RAB25 GLRA2
TJP1 SLC3A2 SLC3A1 NLRP10 CACNB3 CACNB2 CACNB4 GNAT2 PLPP1 NCKAP1L TRPV5 TRPV6 FGFR4 FGFR2 FGFR3 AP2S1 TRAT1 PATJ SLC39A6 RET CYLD SLC23A1 CORO1A GPR20 KCNMB3
KCNMB2 KCNMB4 PLXNB1 SNAP25 TNFSF11 LDLRAP1 CTNNB1 SNX5 ORAI1 OPRL1 SLC30A5 SCNN1G MACF1 SIGLEC9 FOLR2 LILRB1 CDC42 SLC16A1 SLC16A7 CACNA1C CACNA1D CACNA1F SLC22A13 KCNJ4 RNF43
IL17RA NME1 TIAM1 OPRD1 NHERF4 CYP4A11 PDZD11 UMOD DSTYK NF2 SCARB1 NCF1C TRPC3 NOD1 CASP8 HYAL2 NCF1 NCF4 DPEP1 IFNAR2 IRAK1 ACVR1C GABBR2 TM4SF1 BACE1
PKP4 RAB13 RAB14 DCBLD2 SLC35G2 EHD2 SNX9 CD164 CRB1 CRB3 CCRL2 PPP1R9B POPDC1 ADA CD1D CD1E CD1A CD19 ENPEP SLC46A1 ALOX15 SCN2B ADGRE2 SLC26A4 SLC26A6
GPR55 EFNA5 JAG1 CDH1 RACGAP1 ALK MAL2 CD4 CD5 CD2 CD9 ABCC2 FOLR1 GJA1 SLCO1B3 NTRK1 NTRK2 AKAP7 ATP6V1B1 SLC67A1 SLC22A17 SLC22A14 SLC22A12 SLC22A11 PTEN
LIPE GGTLC2 TOLLIP GGT2P GGT1 GGT6 GGT7 GGT5 PTPRU PTPRC PTPRO PTPRM PTPRK PTPRJ IFIT5 GGTLC1 GGTLC3 APC2 SLC25A13 CLDN7 SNX27 ERBIN PDE9A LRP12 BBS9
BBS1 BBS2 BBS7 MAL ARF6 CD44 PAK1 CALCR PTP4A1 ULBP2 ULBP3 ULBP1 HCN2 HCN4 ACP1 CACNA1S TMEM11 AMPH HLA-DRA IFNLR1 TEK S1PR1 SYK PI4K2A TLR2
TLR1 TLR4 PLEKHA1 GZMA GZMB SCIMP FAS FAP CFTR IFNL1 OSCP1 MYO6 INSRR SLC11A2 GJD3 CCR1 CCR5 S100P CASP10 DLC1 C2CD5 SOCS6 TRIP10 PLEK2 PACSIN2
MPDZ BEST1 IQGAP1 KDR SLC22A1 SLC22A8 PILRB AMOT PKHD1 CD72 GNB1L TSPAN9 RAB35 SHROOM4 CYP4F2 VASP GGTA1P RPS3 SLC2A4 SLC2A1 CEACAM1 CEACAM5 DPP4 DUSP3 RHCG
SEMA4D SCN4B KCNQ4 KIR2DL3 KIR2DL2 MGAM PIP5K1C PIP5K1A GPR35 CLDN19 USP8 PTH1R PDE4A MEGF10 SLC7A10 GNGT2 CAVIN1 ITGA9 ITGA5 TRHR ITGAX ITGAM ITGAE IGF2R ART1
ART3 UPK2 ITGA2B PTCH1 LPAR1 EBP LNPEP FCER1A EVI2B SLC18A3 SLC18A2 SLC17A4 SLC17A5 SLC17A1 SLC17A2 CHMP4A CHMP4B ADRA2A ADRA2B ADRA2C MARCO SMPD2 NPY2R CNR1 CNR2
ADAM10 ADAM17 HLA-DMB ADCY3 ADCY9 SLC22A2 PCDHAC2 OPN1MW KCNA4 KCNA5 KCNA2 KCNA3 KCNA1 HFE SLC7A6 HLA-A SLC7A1 RIPK1 RASA3 EZR SPTA1 TSPAN12 TSPAN13 NMBR GPC1
GPC3 GPC5 GPC6 CLEC1A CLEC1B CSF1R CYTH1 LYPD3 FAT1 CLEC4A RYK NCR3 SCN1B SLC6A20 EMB PDPN GPR65 GPR68 CDH17 NLGN1 EPOR HS6ST1 HTR1B AGER GRIA4
AMN EPHA8 EPHA4 ARL2 TH ARL13B MC3R SLC4A3 IGSF6 ITGB4 ITGB6 FGG FGA FGB IL9R RCE1 ABCB4 KCNV1 CCKBR LRP2 LRP8 HLA-DOA HLA-DOB MSR1 CHRNA5
CHRNA6 MUC4 PTH2R RHBDL1 NPY1R EPGN SLC31A1 SLC31A2 PCDHA10 PCDHA13 P2RX1 P2RX3 P2RX5 P2RX4 P2RX6 FZD10 THBD GRIN3B LIN7C PCDH12 COL17A1 IL15 MS4A1 KCNN1 RRH
MUC13 SHISA9 CRHR2 GEM OR1E2 TMBIM6 DRD4 DRD3 ENTPD1 PROCR TBXA2R GABRR1 GABRR2 ATP6V1E1 IL36R TNFRSF25 CLEC4M SLC12A4 CDH13 HTR1E HTR1F OSM NPHS1 HNRNPM CD52
CD55 NPFFR2 F2RL3 F2RL2 F2RL1 CNTNAP1 PLET1 ELAPOR1 ADAM2 ADAM8 INHA SEBOX PRKD1 BPI TPSG1 DCLK1 CYSLTR1 PTGIR GCOM1 ICAM3 CXCR3 CXCR6 CXCR5 AQP6 AQP7
AQP8 AQP9 ADORA1 ADORA3 SLCO2A1 IRAG2 SNTA1 TNF GPR15 GPR12 GPR19 SIT1 HDAC6 CTNNA1 TM7SF2 GP9 GP5 CTLA4 NPY4R GABRB1 GABRB3 OPRK1 KCNA6 TGFA SLC13A2
SLC13A4 BTN2A1 OR10J1 BFAR CNPY2 SYPL1 APP APLNR CSF2RA CALCRL OLR1 IL4R ABCG1 PKD2 PKD1 KCNK5 KCNK6 KCNK1 KCNK3 LDLR PODXL2 GAL3ST1 FLVCR1 INSR GP1BA
GP1BB EDNRA EDNRB APOM PTPRZ1 STBD1 ECE1 AXL LRRC32 KIR3DL2 IL13RA1 SIGMAR1 HTR2A HTR2C NIPSNAP2 ACE MPZL1 NHERF1 SLC40A1 GABRQ GABRE GABRD TM9SF2 KCNC1 KCNC3
NGFR OR3A2 GRIA3 GNG3 LY75 ACVR2A ACVR2B CYBA ROR2 ROR1 GPR50 CSPG4 CSPG5 HCAR2 TSPAN31 DMTN TRIM27 F2R NTSR2 NTSR1 IL1RAP CSF3R TBCD MMD SLC24A1
ITLN1 MC5R LPAR2 LPAR3 LPAR4 GPER1 RGR CDH2 SEMA7A SCN3B SLC7A7 SLC7A2 FADS2 ROM1 FUT1 GHR PLXND1 CHRM5 CHRM4 CHRM1 JUP SLC5A3 HS3ST3B1 VCAM1 KCNJ11
KCNJ10 KCNJ15 KCNJ14 TNFRSF10C CLCA1 CLCA4 RHAG LAMP5 LAMP1 TRPM1 TRPM2 EPN3 CD83 CD82 CD84 SLC8A1 CACNA2D4 DISP1 PDGFB KIR2DS4 KCNH4 KCNH1 KCNH2 SLC28A1 HLA-DMA
SYTL1 SYTL2 CLCNKA CLCNKB FCAR HTR4 ADRA1A ADRA1B ADRA1D GABRG2 GRIK1 GRIK2 GRIK4 SLC22A5 XCR1 XPR1 CASR ADAM23 ADAM29 M6PR MST1R SLC19A1 NTNG1 NTNG2 THY1
OPN1SW MMP14 MMP15 MMP16 MMP17 GPRC5A GPRC5C GPR17 GNB2 OPN1LW GPR176 LANCL1 SCTR SGIP1 ANPEP LTB4R LPO PSEN2 VIPR2 VIPR1 ICAM5 ICAM2 ICAM1 NRG1 NUMB
SSPN CD226 CLEC2B CLEC2D CD36 FXYD2 FXYD3 FXYD1 CCR10 OR52A1 GRM5 GRM1 MICA TPO ENG FLT4 TSHR MARVELD2 IL23R SDC1 SGCG SGCA SGCZ NKD2 CNTN2
ANKH FOLH1 RAMP1 RAMP3 RAMP2 ABCC1 PHB1 EPHB2 TIE1 SLC10A2 GPA33 MC2R TENM1 STEAP1 DSCAM OSMR SLC22A4 SLC22A7 SLC22A3 ABCA1 SCN8A EFNB2 NMUR1 NCR2 TNFSF4
MAS1 MPP3 MPP2 MPP1 MPP7 SPTB SNTG2 CHRNB3 PLXNA2 GRPR SPN ATP2A2 MTCL1 ATP1A2 ATP1A1 NRXN3 NRXN1 ASGR1 SYNDIG1 CLCN1 CLCN5 DNAJA3 UTRN MRC1 LGALS3
SLC39A14 MPL MPZ GRIN2C IL6ST TAS2R16 IL2RB IL2RG MMP24 B3GNT3 HLA-DRB1 HLA-DRB5 RHO RHD PTK7 LGR6 PHEX OR1D4 OR1D2 STX8 STX3 STX2 STX4 TFRC MLNR
PDZK1 CX3CR1 CLEC5A DAB2IP CD69 KCNE2 KCNE1 KCNE5 G6PD HEPH SLC28A2 GPR183 SLCO1B1 RAB26 TPM1 TGFBR2 YKT6 CD151 CACNB1 ADRM1 CACNG1 PCDH8 PCDH1 PCDH7 PTGER1
PTGER2 PTGER3 NKG7 TNFRSF9 TNFRSF4 GUCY2D GUCY2F BSG OXTR EPS8 HAS1 HAS2 HAS3 IRS1 CA4 ROBO2 CYP4F12 TRPV1 TRPV2 FGFR1 AVPR2 PTGFR SDCBP SLC39A2 HCRTR2
SCN5A VAMP1 VAMP2 SNTB2 SNTB1 GPR22 GPR21 GPR25 PLXNB2 SLC20A2 SLC20A1 PSENEN GYPA GYPC GYPE TNFSF12 TNFSF10 SSTR3 SSTR2 SSTR5 SSTR4 ATP1B4 ATP1B2 ATP1B3 ATP1B1
GABRA5 GABRA4 GABRA6 GABRA3 GRIA2 GRIA1 NPY5R NEU3 MUSK SLC30A3 HLA-DPB1 EFNA4 EFNA3 EFNA1 SIGLEC6 SIGLEC7 CLPTM1 CD300C OPN1MW2 KTN1 NINJ2 SLC16A8 SLC16A3 SLC16A2 SLC16A4
SLC16A6 LYVE1 CACNA1H CACNA1B CACNA1E SLC15A2 SLC15A1 DDR2 DDR1 KCNJ3 KCNJ2 KCNJ1 KCNJ6 KCNJ5 KCNJ8 PEX19 CACNG5 GPR137B GJB1 GJB2 GPIHBP1 PTAFR SIRPB1 TRPC4 TNFSF15
ECEL1 AKT2 NCF2 KCNB2 DEGS1 CNTNAP2 IFNAR1 ACVR1B SERPINE2 SSTR1 TNK2 TM4SF5 SLC25A3 NOXO1 RAB17 TPBG PCDHB3 PCDHB2 PCDHB6 PCDHB4 SLMAP CD160 CD163 MUC1 ADRB2
CD40LG HOMER1 EPS8L1 EPS8L2 HCRTR1 NCMAP CD200 SLC16A10 HTR5A CD276 CD1C BTN1A1 BSND KLRK1 VANGL2 MTDH SCN2A LMAN2 ADGRE5 ADGRE1 RXFP3 ROBO1 TRO SLC26A2 SLC26A7
SLC26A9 GPR52 NPR1 EGFR JAG2 CHRNG CHRND CHRNE JTB MERTK SLC5A1 SLC5A6 SLC6A2 SLC6A7 SLC6A4 SLC6A9 SEPTIN2 HTR6 HTR7 ST14 PLEK TNFRSF13B ATP6V1A IL11RA SELPLG
LILRA6 TGFBR3 CD99 CD96 KLRC1 KLRC2 CD6 ADCYAP1R1 ABCC8 ABCC9 ABCC5 ABCC3 RYR1 ENPP2 ENPP3 ENPP1 CCKAR SLC33A1 LAPTM5 HRH2 HRH3 HRH1 TMPRSS11D TMPRSS11E GPR75
FLT3 GJA4 GJA5 GJA8 SRC SRI PIGR PLVAP NTRK3 GPR3 CMKLR2 GPR6 GPR4 PRLHR AKAP9 NEO1 P2RY2 P2RY1 P2RY6 P2RY4 MEP1A MEP1B NCSTN SCARA5 FFAR2
FFAR3 ERBB2 ERBB3 ERBB4 AHNAK AAK1 SLC4A11 IL12RB1 IL12RB2 ATP6AP2 GABRB2 PCDHA2 PCDHA3 PCDHA1 PCDHA7 PCDHA4 PCDHA5 PCDHA8 MTNR1B MTNR1A SLC16A5 PTPRS PTPRG PTPRF PTPRD
PTPRB PTPRA PTPRN PTPRH KCNC4 CACNA1G PCDHB12 PCDHB11 PCDHB15 SLC25A14 SLC25A11 CLDN1 CLDN3 CLDN4 PTGDR2 TNFRSF1A CCR6 DSG1 BBS4 PRRG1 PRRG2 ARF4 SCN4A CD48 CD47
CD46 CD40 KCNG2 MFSD2A GAS1 SCN10A FCER2 CD79B CD79A CATSPER4 CATSPER1 CATSPER2 CATSPER3 CATSPERD CATSPERG TRHDE GRB2 ATP12A TMEM231 HCN1 TMEM17 IL17RB TACSTD2 FARP1 S1PR3
S1PR4 IL6 TLR3 TLR6 TLR9 ADGRG1 IL27RA ERRFI1 MIP RXYLT1 PODXL CAPRIN1 MC1R SLC9A3 KLRF1 C1QTNF1 OPCML ADGRB1 MYOF SLC12A7 SLC12A6 SLC12A3 SLC12A2 NAIP CCR2
CCR3 CCR4 CCR8 CCR9 CACNG2 ATP2B1 ATP2B4 CACNG4 PTPRN2 SLC10A1 SORL1 TACR3 TACR2 TACR1 ST3GAL5 C9 C7 ZYX IL1R1 ITPR3 OPN3 PCDH11X IGF1R OR51A1P PACSIN1
NOXA1 FASLG SLC35A1 ASIC4 ASIC1 ASIC3 ASIC2 ABCB11 LTK PROM1 CNGA1 BMPR2 MLANA KL TRPA1 DYSF HTR3B HTR3A ATP4A VSIG2 ADORA2A ADORA2B CD70 KCND3 SELL
BST2 LY6E CMKLR1 TSPAN7 THBS1 GOLM1 PDCD6IP RANGRF HSPA2 LIFR SHROOM2 BDKRB1 BDKRB2 RDH8 TNFSF8 CATSPERB SLC25A5 SLC25A4 IFNGR1 IFNGR2 ADRB1 ADRB3 NEDD4 TMPRSS2 ABCC11
GRID2 MELTF SLC1A4 SLC1A5 SLC1A6 SLC1A1 SLC2A8 SLC2A5 SLC2A2 CEACAM4 CEACAM6 CEACAM8 CNIH3 CNIH2 BCAM RHCE AHNAK2 FFAR1 SEMA4F KCNQ5 KCNQ2 KCNQ3 KCNQ1 KIR2DL1 KIR2DL4
TRPC1 ADGRG2 TRPC5 CADM1 CNNM2 GPR39 GPR31 GPR32 GPR34 GPR37 CAPN3 LTB4R2 TYROBP LAT OPRM1 NTM AVPR1B AVPR1A HPS1 MCHR1 EFNB3 EFNB1 C3AR1 TNFRSF11A APH1A
PLG BMPR1B ATRN SELE SELP HLA-DQB1 HLA-DQB3 CNGB1 SHANK3 SHANK2 PCSK9 NLGN2 NLGN3 HLA-G HLA-F RASA4 RASA1 RASA2 RGS2 NLGN4Y C8B C8G CHRNA1 CNGB3 KCNN4
KCNT2 P2RY11 DRD2 DRD1 ADAM9 JAK2 B2M F10 MR1 ABCG8 PPAN-P2RY11 GNA14 GNA12 GNA13 GNA11 BIN1 SPTBN1 P2RX7 HHIP GNG2 DIABLO FZD1 FZD2 FZD3 FZD4
FZD6 FZD7 FZD9 HLA-C HLA-E KCNH5 KCNH7 KCNH6 KCNH3 KCNH8 SLC34A3 DLG4 GRIK5 CASK USH2A KCNK18 TRAF2 TRAF3 TRAF5 TRAF6 NPR3 GRM8 GRM2 GRM3 PROM2
ABCA7 KCNU1 RNF31 GRIN2D HLA-DRB4 GNAQ GNAZ GNAL BIRC2 TGFBR1 GNAO1 GNAT1 GNAT3 ABCG5 TRPV4 GABRA1 SLC30A1 LILRB2 NF1 TIRAP IKBKB AGTR2 AGTR1 LHCGR AKAP6
SHC1 GNAI2 GNAI3 GNAI1 TNFRSF14
